microRNA: cfa-let-7b
Species: Canis lupus familiaris
Database: miRDB v6.0
Method: targets predicted by MirTarget, scored from 50 to 100; a score above 80 is most likely real

Predicted targets, score 80 to 90 (64):
- ALOX12 (arachidonate 12-lipoxygenase, 12S type)
- BIN3 (bridging integrator 3)
- C25H8orf58 (chromosome 25 C8orf58 homolog)
- CEMIP2 (cell migration inducing hyaluronidase 2)
- CNOT6L (CCR4-NOT transcription complex subunit 6 like)
- CPEB1 (cytoplasmic polyadenylation element binding protein 1)
- CRYZL2 (crystallin zeta like 2)
- DDX19A (DEAD-box helicase 19A)
- DDX19B (DEAD-box helicase 19B)
- DMD (dystrophin)
- DNPH1 (2'-deoxynucleoside 5'-phosphate N-hydrolase 1)
- DTX2 (deltex E3 ubiquitin ligase 2)
- DUSP22 (dual specificity phosphatase 22)
- E2F6 (E2F transcription factor 6)
- FAM135A (family with sequence similarity 135 member A)
- FAXC (failed axon connections homolog, metaxin like GST domain containing)
- FNIP1 (folliculin interacting protein 1)
- FRAS1 (Fraser extracellular matrix complex subunit 1)
- GALE (UDP-galactose-4-epimerase)
- GNG5 (G protein subunit gamma 5)
- GPATCH3 (G-patch domain containing 3)
- IGF1R (insulin like growth factor 1 receptor)
- IGF2BP2 (insulin like growth factor 2 mRNA binding protein 2)
- IL13 (interleukin 13)
- KCTD21 (potassium channel tetramerization domain containing 21)
- KLHDC8B (kelch domain containing 8B)
- KLHL38 (kelch like family member 38)
- KLK10 (kallikrein related peptidase 10)
- LALBA (lactalbumin alpha)
- LIN28B (lin-28 homolog B)
- LRIG2 (leucine rich repeats and immunoglobulin like domains 2)
- MAPK8 (mitogen-activated protein kinase 8)
- MARCHF9 (membrane associated ring-CH-type finger 9)
- MED6 (mediator complex subunit 6)
- NEMP1 (nuclear envelope integral membrane protein 1)
- NGLY1 (N-glycanase 1)
- NPHP3 (nephrocystin 3)
- PALD1 (phosphatase domain containing paladin 1)
- PHACTR3 (phosphatase and actin regulator 3)
- POLL (DNA polymerase lambda)
- PPP1R15B (protein phosphatase 1 regulatory subunit 15B)
- PROX2 (prospero homeobox 2)
- PRPF38B (pre-mRNA processing factor 38B)
- PRTG (protogenin)
- PSD3 (pleckstrin and Sec7 domain containing 3)
- RAB11FIP4 (RAB11 family interacting protein 4)
- RAB3GAP2 (RAB3 GTPase activating non-catalytic protein subunit 2)
- RDH13 (retinol dehydrogenase 13)
- RGS16 (regulator of G protein signaling 16)
- RGS6 (regulator of G protein signaling 6)
- RIMOC1 (RAB7A interacting MON1-CCZ1 complex subunit 1)
- RPUSD3 (RNA pseudouridine synthase D3)
- RUMY1 (regulator of UNG2 and MKLN1 interacting yippee protein 1)
- SEC16B (SEC16 homolog B, endoplasmic reticulum export factor)
- SEMA4F (ssemaphorin 4F)
- SOWAHA (sosondowah ankyrin repeat domain family member A)
- SPPL2B (signal peptide peptidase like 2B)
- TGFBR3 (transforming growth factor beta receptor 3)
- TIFA (TRAF interacting protein with forkhead associated domain)
- TTLL6 (tubulin tyrosine ligase like 6)
- YOD1 (YOD1 deubiquitinase)
- ZBTB39 (zinc finger and BTB domain containing 39)
- ZNF35 (zinc finger protein 35)
- ZNF512B (zinc finger protein 512B)

Predicted targets, score 90 to 100 (32):
SLC4A9 STARD13 ARHGEF38 TTLL4 FASLG MAP4K3 CLP1 LRIG3 HIC2 COIL PGRMC1 FRMD4B ARID3C IGF2BP3 GATM ZFYVE26 FBXL12 NAP1L1 ATP8B4 ACTA1 XKR8 NHLRC3 PBX3 ZNF322 CBX5
ERCC6 DORIP1 FNDC3A PXT1 SPRYD4 C1H19orf47 MAPK6

Transcript models since retired from RefSeq, score 80 or more (142):
XM_003431802, XM_003431985, XM_003433840, XM_005615249, XM_005615250, XM_005615251, XM_005615252, XM_005615254, XM_005615256, XM_005615761, XM_005616157, XM_005616566, XM_005616568, XM_005616569, XM_005618387, XM_005618389, XM_005620295, XM_005620658, XM_005620659, XM_005620988, XM_005621282, XM_005623489, XM_005623609, XM_005625561, XM_005625590,
XM_005628956, XM_005628957, XM_005628959, XM_005628960, XM_005629163, XM_005629164, XM_005629564, XM_005630126, XM_005630128, XM_005630146, XM_005630373, XM_005630374, XM_005630512, XM_005630513, XM_005630843, XM_005632267, XM_005632268, XM_005633239, XM_005635321, XM_005635322, XM_005635472, XM_005636618, XM_005637483, XM_005637569, XM_005638142,
XM_005638143, XM_005638144, XM_005638154, XM_005638522, XM_005639420, XM_005639910, XM_005639911, XM_005639968, XM_005639970, XM_005640191, XM_005640192, XM_005640664, XM_005640665, XM_005641029, XM_005641030, XM_005641032, XM_005641037, XM_005641038, XM_005641551, XM_005641552, XM_014106692, XM_014106693, XM_014107177, XM_014107178, XM_014107367,
XM_014107415, XM_014108282, XM_014108288, XM_014108899, XM_014109382, XM_014109574, XM_014109701, XM_014110449, XM_014110452, XM_014111342, XM_014111343, XM_014111344, XM_014111346, XM_014111347, XM_014111349, XM_014112455, XM_014112459, XM_014112872, XM_014113209, XM_014113509, XM_014113989, XM_014113990, XM_014114179, XM_014114352, XM_014114613,
XM_014116031, XM_014116033, XM_014116766, XM_014116767, XM_014117435, XM_014117818, XM_014117881, XM_014118106, XM_014118107, XM_014118125, XM_014118169, XM_014118865, XM_014119183, XM_014119210, XM_014119515, XM_014119516, XM_014119517, XM_014119519, XM_014119639, XM_014120003, XM_014120004, XM_014120005, XM_014120006, XM_014120352, XM_014120470,
XM_014120471, XM_014120692, XM_014121604, XM_014122106, XM_014122355, XM_014122479, XM_538813, XM_540181, XM_543942, XM_546814, XM_547027, XM_844638, XM_847139, XM_848143, XM_849877, XM_850079, XM_861041
